# photoresponse recovery

Organism: Bos taurus
Source: Gene Ontology annotations
Aspect: biological process
Evidence codes: IEA electronic annotation

The processes required for a photoreceptor to recover, following light activation, so that it can respond to a subsequent light stimulus. Photoreceptor recovery requires the shutoff of active participants in the phototransduction cascade, including the visual pigment and downstream signal transducers.

Genes annotated directly (1):
- SLC24A4 (solute carrier family 24 member 4): involved in, IEA

Identifier: GO:0036368
Parent terms: is a response to light stimulus
